# MYELOMA CD 2 SUBGROUP DOWN

Organism: Homo sapiens
Source: SignatureDB (Staudt laboratory)

Genes (46):
- ANXA2
- AVEN
- BOP1
- BZW2
- C1orf53
- CHAC2
- CR2
- FABP5
- FAM171A1
- FASN
- GJB2
- GPR37
- GPRC5D
- H1-2
- HK2
- HMGA1
- JPT1
- JAK3
- LATS2
- LDHA
- MB21D2
- MCC
- MFNG
- MREG
- MRPS30
- MSRB3
- NEDD4
- NFIA
- OSBPL3
- PAQR6
- PFKFB2
- PLAAT3
- POGLUT1
- POLR2H
- POLR3G
- PPA1
- PRICKLE2
- RRAGD
- SORD
- TDO2
- THEM4
- TXN
- TXNDC11
- UCK2
- USP45
- ZNF593
